LAMTOR5 (late endosomal/lysosomal adaptor, MAPK and MTOR activator 5)
Homo sapiens, GTRD 20.06

Method: at least one ChIP-seq meta-cluster of the factor in the promoter, -1000 to +100 bp from the transcription start site

Bound genes (9):
- AC079031.1
- MT-TA (mitochondrially encoded tRNA alanine)
- MT-TC (mitochondrially encoded tRNA cysteine)
- MT-TE (mitochondrially encoded tRNA glutamic acid)
- MT-TN (mitochondrially encoded tRNA asparagine)
- MT-TP (mitochondrially encoded tRNA proline)
- MT-TT (mitochondrially encoded tRNA threonine)
- MT-TY (mitochondrially encoded tRNA tyrosine)
- MTCO3P12 (MT-CO3 pseudogene 12)
